Gene list: SKNEP1
Species: Homo sapiens
Database: Harmonizome dataset DepMap CRISPR Gene Dependency
Description: Ewing Sarcoma cell line (Cancer Dependency Map)
Link: https://depmap.org/portal/cell_line/ACH-001192
Set type: cell line
Association: gene-cell line associations by sensitivity of cell line to gene knockdown
Measurement: relative cell proliferation

Genes (678):
LCP1, KPNA3, TTC23, TFCP2L1, GPAT3, QSOX1, SLC16A2, RNF216, SAPCD1, PREX1, C2, ECHDC3, ETV6, TRIM77, MID2, AKAP7, SV2C, LRRC28, GDPGP1, TRIM8, FNIP2, ALDH1L1, C11orf42, LYSMD4, GGA2,
PGPEP1L, RBP1, FBXO43, C11orf52, MTF2, SNX12, TUBB1, PLA2G2A, CACNA1H, RIDA, QRFPR, AIF1L, RGS3, UTP14C, SORL1, HOMER3, PAQR7, C9orf43, NR4A3, SMYD5, ZNF350, SLC9A3, HOXA6, NIPAL2, MBNL2,
TNFRSF18, RASGRF2, CALCOCO2, FSD2, ZNF280A, TPPP3, CTSV, FCRLB, FLI1, IYD, EIF5A2, TCHH, MAGEB6, TMEM38B, NUDT13, DLL1, MAGEH1, ZNF133, TMEM26, TRIP4, PLAAT2, IGF2BP1, STAG1, SPINK5, FTO,
B4GALT5, POU6F2, CFAP52, DPY19L1, PROC, EPB41L5, UCMA, CFAP57, VXN, WSB2, PKDREJ, SCTR, NSD2, WNK3, MYH11, RAB4B, GNAI3, GALNT3, FIGLA, ARSB, HSPH1, TKTL2, STK39, RCN2, BARX1,
PCDHGB3, AQP6, ANO6, PLPPR1, SHARPIN, PLEKHF1, GNAT1, MYH3, SACK1G, ZP3, TMEM130, CTCFL, LY9, KPNA7, CIART, TMEM86A, CLEC4G, RALY, MAL, ETNPPL, TSPAN14, ZNF436, TSN, DLC1, ZNF627,
PVR, ZNF41, OCLN, OR2B3, MAGEB4, AP4S1, CUL9, HUNK, ACTC1, TEX46, MACROH2A2, DOK6, FOXL1, CSPG5, MKNK2, RABEP2, PCDH8, ADRA1A, OVCA2, FAM78B, KIAA0930, LMAN2L, GLYATL3, OR6K3, CACNA2D4,
RAB13, RIBC1, ARHGAP27, PRR15L, RAP2B, MAP7, HOXD8, SLC9A6, SMARCAD1, ASB8, GRID2, SPINK8, TNFSF9, GLIPR2, UBR3, CD1D, CITED2, GNAQ, TFPT, USP51, FBXO9, RIMKLB, UBQLN2, BCL2L2, METTL27,
PRKCB, PRKAA2, SEMA4G, DCST1, WDR6, UNC5CL, VIPR2, ENO3, POU3F1, TEX14, FAM110B, POU4F3, EGR1, TRO, SFN, BAHD1, MCCC2, RUSC1, ZNF106, CAMK2G, SLC35D2, TBL2, SCGB1D4, RCN1, BCKDHB,
GNG5, LAP3, NOCT, CIDEA, INVS, SSX2IP, PCGF1, DZANK1, RNF34, ENC1, VCF2, SLC34A1, GPNMB, HLA-DPB1, EDAR, ARHGEF3, SERTAD3, PPP4R4, ZNF766, CLEC1A, BARHL2, ACAD10, MAP3K20, RBM46, LAX1,
RAX2, TMIGD3, A2M, KLC4, CDH23, EMC10, LMOD3, TMEM80, SETX, TDP2, STIM1, POR, ZNF518B, UHMK1, MFNG, C1orf56, OR2B2, ASCC1, FBXO22, S100A11, PPP1R18, MKNK1, DLX3, MEF2A, LIN28B,
CHRNB1, CCDC15, SHE, SERP1, BCL6B, DPPA2, SERPINE3, DBI, ST6GAL2, TBC1D10A, PANK4, CTNNA2, SRR, BNIPL, CCBE1, MPG, XKRX, CLDN7, NDRG1, HS3ST4, GDF15, LAMC2, MAP2K2, FAXC, PRRX1,
NPY5R, CCDC126, UBL4B, PSPC1, ACADS, CXCL8, ABCC12, ARHGAP31, NSUN6, TRAFD1, GFUS, OR9A4, MASP1, MCRIP2, ATP8B2, APOL5, GNG10, STC1, HOXD13, SNX18, SCML4, PLXNB1, FCRL5, ZNF618, SLC38A11,
RASL11A, AMIGO1, ZNF774, PXYLP1, IL18, CLPSL2, WDTC1, TAMALIN, LPCAT1, CPNE5, SYCE3, TACR3, TSPOAP1, CLDN25, NCK2, SLC49A4, TTYH1, SMKR1, RAB17, ZC3H7B, SLC26A1, CD5L, TRIM14, NCR3, TWIST1,
MARCHF10, EGFLAM, EPC2, SEC31B, FAM229A, BACE1, FUNDC1, MYOCD, GNAI2, RIPOR1, TMEM62, CARMIL3, OLFML3, SERPING1, ADM, DEPP1, UNC119B, POU2AF1, WDR5B, GDF5, DCST2, ZNF384, CLN3, NRN1L, TTL,
WDR93, TMEM266, PEX11B, FURIN, MESP1, SOWAHA, BBS1, FNDC11, CIMAP2, DDX19A, TNK1, ACKR4, LIPE, TUSC2, MPP4, FAM13C, GLI1, MKX, WDR59, TSPAN1, VOPP1, XK, AQP2, WIF1, ADRB2,
CFAP263, ZBTB5, CAPN9, LIMK1, GSX2, ISOC1, ZSCAN21, TMEM178A, PYGO2, NRL, NODAL, NCMAP, OR6A2, MEX3C, UNC93A, OR6T1, ST8SIA1, PCCB, TMEM150A, PHF10, CHTOP, RFX5, RASSF2, CHRD, GDF3,
GSTM2, FOXN4, PEAR1, SDC2, GMEB1, IL1RN, ZBTB49, OR7G1, OR51E1, TBKBP1, PCDHA13, HSD17B14, PF4, PLCXD2, DIS3L, PCDH7, TYRO3, PGM5, PTCRA, BMP10, ZNF507, ZSCAN16, SDR9C7, TNRC6C, NDUFAF2,
POC5, PRX, GSTM3, FAM186B, CEP57L1, RFX6, GABRD, DRC12, RTBDN, BCHE, TNFSF8, NCKIPSD, EMB, KCNK2, BAALC, RPUSD2, DNAJC6, PLA1A, MYO1E, ARRDC5, MKS1, R3HCC1L, NFE2L3, PIM3, DNAJC7,
GRIN2B, FBXL2, ARF3, COL11A1, ECPAS, AMMECR1L, IFI27L2, H2AZ2, LRRC74A, LTBP3, RBL2, TMEM259, ARMH3, SLC36A3, HOXD11, PSG5, IGF1R, PLXDC1, ZBTB2, AGXT2, POU5F1, OR5AC2, LOC105375355, CUBN, SERINC5,
SPATA21, ATP2B4, HEYL, MLX, ITGB2, ZEB2, TWF1, SLC6A7, PRKAR2A, MSRB1, ASTL, ANXA7, RFLNA, CACNA1D, LRP2, CFAP161, PRSS1, PTPRZ1, ADGRG3, PCDH1, IGFBPL1, NBEAL1, PGLS, GFY, IPCEF1,
CRACDL, ACHE, PHLDA1, ENPEP, DTNBP1, DCAKD, HOXB8, PLEKHB1, PI4KB, CCDC33, RANBP9, FGF1, ENSA, CPA5, RNF6, ZSWIM1, ATP2A1, GNB5, SMAGP, ANGPTL6, SH2D3A, LYPLA2, S100A16, SMIM15, MFRP,
H2BC26, SP1, HOATZ, IRS2, SUOX, CCL5, REV1, CTRB1, ANGPTL4, TLE6, STAT2, SLAMF9, GJA4, STARD4, GCSAML, TRIM25, ADAMTS14, RPGRIP1, TBC1D17, UBAP2L, RNF103, ANP32E, PLPP1, PDE3A, THAP3,
RAC3, GZMA, IL4, CAP2, PLEKHB2, MARCO, OR6C3, BSCL2, EFS, SMTNL2, ZSCAN9, IGSF8, GAS2L2, PPARD, CASQ2, ATP5MC1, GSG1L, LRRC43, C1RL, GDPD5, ADGRA3, MYOZ1, PHKA1, TRIM11, UPB1,
BAG6, FERD3L, EHD3, NT5E, C14orf119, TIGIT, KCNH8, SLC24A1, AKAP4, PABIR2, AIPL1, USP15, ZFYVE28, CAPN6, MSC, LTAP1, ACER1, CA8, MYF5, PHF23, B3GALT1, TTLL12, CIMAP3, C3, CFAP69,
KRT33A, NHLH2, APOBR, ZFAND3, PCDHGB4, NCCRP1, KRT34, PCDHB6, IL17RC, FAM20C, GBX2, TGM1, HYKK, FKBP1A, EHMT1, ACTR1B, BORCS5, OR8A1, MED15, ANKZF1, BPNT1, ZMYND8, RCVRN, CAPNS1, CAVIN4,
NDST2, CYB561D1, NTAN1, GJA3, UBALD2, PLXNA1, CDIN1, ZNF185, C11orf86, FOXN3, CDHR3, FCRL3, NR3C2, SYT13, KCNK18, NAT16, OR51A7, DDX25, ZNF112, LY6G5B, INPP1, ZNF425, CDYL2, NIPBL, ZNF366,
CYP2A13, ANK1, LRRC57, DRP2, PARP15, ETV2, RETSAT, TMEM35B, HSD17B6, PAPPA, OR5A2, CSNK1G1, GPR17, ITIH6, OR1A1, CREG1, KRT39, MOG, PHAF1, FAM228A, CNPY2, MAN2B2, GABRR1, CPLANE1, DNAH2,
DOCK11, COL5A1, PRRC2B
